chr5q22
Homo sapiens, MSigDB 2026.2.Hs, positional gene sets

Ensembl 116 genes in cytogenetic band chr5q22

Exact source: Ensembl 116 human gene annotation on the GRCh38.p14 reference chromosomes only.

Members (67):
XBP1P1 HMGN1P15 HMGB3P16 LINC02200 RN7SKP57 HMGN1P14 CMC1P2 KCNN2 LINC01957 MCC ENSG00000207177 RNU4ATAC13P ATG12 TMEM232 AP3S1 TRIM36 YTHDC2-DT YTHDC2 APC ENSG00000289497 TMED7-TICAM2 REEP5-AS1 RN7SKP89 CTNNA1P1 H3P24
ENSG00000248709 EPB41L4A-AS2 TMED7 STARD4 TSLP CBX3P3 CCDC112-DT TICAM2 DCP2 BCLAF1P1 KCNN2-AS1 CCT5P1 ATG12-AS1 CCDC112 RNU2-49P AK3P4 PGGT1B RPS3AP21 EPB41L4A REEP5 NREP-AS1 ZRSR2P1 SNORA13 RNU6-482P EPB41L4A-AS1
TRIM36-IT1 FEM1C TSSK1B EPB41L4A-DT WDR36 CDO1 TICAM2-AS1 SRP19 SLC25A46 CAMK4 EPB41L4A-AS3 HMGN1P13 TMEM183AP6 NREP STARD4-AS1 MIR548F3 PNRC2P2
